intellectual developmental disorder, autosomal recessive 5
Homo sapiens, GenCC gene-disease validity submissions

Identifier: MONDO:0012613

Genes (1):
- NSUN2 (NOP2/Sun RNA methyltransferase 2): moderate (autosomal recessive, Ambry Genetics); strong (autosomal recessive, Labcorp Genetics (formerly Invitae)) PMID:2241562 PMID:22541559; strong (autosomal recessive, G2P) PMID:21063731 PMID:22541559; strong (autosomal recessive, PanelApp Australia) PMID:21063731 PMID:22541559
